Organism: Gallus gallus
Source: Gene Ontology annotations
Aspect: biological process
Evidence codes: IBA biological aspect of ancestor; IEA electronic annotation; ISS sequence or structural similarity

Genes annotated directly (4):
- OC90 (otoconin 90): involved in, IBA
- PLA2G10L (phospholipase A2 group X like): involved in, IBA
- CETP (cholesteryl ester transfer protein): involved in, IBA
- LCAT (lecithin-cholesterol acyltransferase): involved in, IEA; ISS

Genes annotated directly: involved in, IEA (4):
ABHD1, ABCA3, PNPLA6, APOA4

Genes annotated directly: involved in, IBA; IEA (5):
- PLA2G5 (phospholipase A2 group V)
- ABHD3 (abhydrolase domain containing 3)
- A0A8V1A6N8
- PLA2G15 (phospholipase A2 group XV)
- PLA2G10 (phospholipase A2 group X)

Further genes annotated to more specific terms (18):
MBOAT2 LPCAT1 LPCAT3 LPGAT1 PCYT1B NR1H3 PEMT APOA1 PCYT1A CHKA GPAT4 PLA2G4A CAPNS2 PNPLA7 PLA2G7 ENPP2 CEPT1 CHPT1

GO term: phosphatidylcholine metabolic process
The chemical reactions and pathways involving phosphatidylcholines, any of a class of glycerophospholipids in which the phosphatidyl group is esterified to the hydroxyl group of choline. They are important constituents of cell membranes.
Identifier: GO:0046470
Synonyms: phosphatidylcholine metabolism
Parent terms: is a glycerophospholipid metabolic process
Child terms with annotated genes: phosphatidylcholine biosynthetic process (10); phosphatidylcholine catabolic process (5); phosphatidylcholine acyl-chain remodeling (6); phosphatidylethanolamine acyl-chain remodeling (3)
